Organism: Homo sapiens
Source: Enrichr library Orphanet Augmented 2021
Set type: genes associated with a disease
Resource: http://www.orphadata.org/

Genes (100):
- KIAA1217 (KIAA1217)
- PACSIN3 (protein kinase C and casein kinase substrate in neurons 3)
- MPDZ (multiple PDZ domain crumbs cell polarity complex component)
- MARK1 (microtubule affinity regulating kinase 1)
- ANTXR1 (ANTXR cell adhesion molecule 1)
- FIGN (fidgetin, microtubule severing factor)
- LRP6 (LDL receptor related protein 6)
- ASAP3 (ArfGAP with SH3 domain, ankyrin repeat and PH domain 3)
- COL4A6 (collagen type IV alpha 6 chain)
- KIRREL1 (kirre like nephrin family adhesion molecule 1)
- RHBDF1 (rhomboid 5 homolog 1)
- FLRT3 (fibronectin leucine rich transmembrane protein 3)
- NR2F2 (nuclear receptor subfamily 2 group F member 2)
- ADCY6 (adenylate cyclase 6)
- FHOD3 (formin homology 2 domain containing 3)
- TEAD3 (TEA domain transcription factor 3)
- LYPD6 (LY6/PLAUR domain containing 6)
- FAT1 (FAT atypical cadherin 1)
- GPX8 (glutathione peroxidase 8 (putative))
- AADAT (aminoadipate aminotransferase)
- PARVA (parvin alpha)
- TENM3 (teneurin transmembrane protein 3)
- SCARA3 (scavenger receptor class A member 3)
- HSPB8 (heat shock protein family B (small) member 8)
- FKBP10 (FKBP prolyl isomerase 10)
- SYDE1 (synapse defective Rho GTPase activating protein 1)
- COL12A1 (collagen type XII alpha 1 chain)
- FERMT2 (FERM domain containing kindlin 2)
- RND3 (Rho family GTPase 3)
- NCKAP1 (NCK associated protein 1)
- TANC1 (tetratricopeptide repeat, ankyrin repeat and coiled-coil containing 1)
- GJA1 (gap junction protein alpha 1)
- NUAK1 (NUAK family kinase 1)
- GLI3 (GLI family zinc finger 3)
- ADGRL2 (adhesion G protein-coupled receptor L2)
- EGFR (epidermal growth factor receptor)
- DOCK1 (dedicator of cytokinesis 1)
- PFN2 (profilin 2)
- KITLG (KIT ligand)
- LGR4 (leucine rich repeat containing G protein-coupled receptor 4)
- AMOTL2 (angiomotin like 2)
- ADGRA3 (adhesion G protein-coupled receptor A3)
- EFNB2 (ephrin B2)
- FRAS1 (Fraser extracellular matrix complex subunit 1)
- LAMC1 (laminin subunit gamma 1)
- PTPRF (protein tyrosine phosphatase receptor type F)
- NXN (nucleoredoxin)
- SMARCA1 (SNF2 related chromatin remodeling ATPase 1)
- LAMB1 (laminin subunit beta 1)
- ROBO1 (roundabout guidance receptor 1)
- EFEMP1 (EGF-like fibulin extracellular matrix protein 1)
- AJUBA (ajuba LIM protein)
- SNX7 (sorting nexin 7)
- PTPRG (protein tyrosine phosphatase receptor type G)
- DLG5 (discs large MAGUK scaffold protein 5)
- NAV2 (neuron navigator 2)
- TUSC3 (tumor suppressor candidate 3)
- TJP1 (tight junction protein 1)
- PCDH7 (protocadherin 7)
- SEMA3F (semaphorin 3F)
- BCAR1 (BCAR1 scaffold protein, Cas family member)
- WWTR1 (WW domain containing transcription regulator 1)
- LAMB2 (laminin subunit beta 2)
- PRKAA2 (protein kinase AMP-activated catalytic subunit alpha 2)
- GNG12 (G protein subunit gamma 12)
- RAI14 (retinoic acid induced 14)
- SHROOM2 (shroom family member 2)
- EPB41L1 (erythrocyte membrane protein band 4.1 like 1)
- OBSL1 (obscurin like cytoskeletal adaptor 1)
- DAB2IP (DAB2 interacting protein)
- PRTG (protogenin)
- LRP4 (LDL receptor related protein 4)
- LIFR (LIF receptor subunit alpha)
- SH3D19 (SH3 domain containing 19)
- CHST3 (carbohydrate sulfotransferase 3)
- PLS3 (plastin 3)
- DDAH1 (dimethylarginine dimethylaminohydrolase 1)
- YAP1 (Yes1 associated transcriptional regulator)
- FSTL1 (follistatin like 1)
- COL4A2 (collagen type IV alpha 2 chain)
- MID1 (midline 1)
- TEAD1 (TEA domain transcription factor 1)
- GPC1 (glypican 1)
- PTPRK (protein tyrosine phosphatase receptor type K)
- PARD3 (par-3 family cell polarity regulator)
- DAG1 (dystroglycan 1)
- PTPN21 (protein tyrosine phosphatase non-receptor type 21)
- TEAD2 (TEA domain transcription factor 2)
- CCN1 (cellular communication network factor 1)
- LRIG3 (leucine rich repeats and immunoglobulin like domains 3)
- MAGI1 (membrane associated guanylate kinase, WW and PDZ domain containing 1)
- RBFOX2 (RNA binding fox-1 homolog 2)
- LAMA5 (laminin subunit alpha 5)
- EPHA2 (EPH receptor A2)
- TPBG (trophoblast glycoprotein)
- TSPAN6 (tetraspanin 6)
- CAP2 (cyclase associated actin cytoskeleton regulatory protein 2)
- COL4A5 (collagen type IV alpha 5 chain)
- PTPRU (protein tyrosine phosphatase receptor type U)
- ENAH (ENAH actin regulator)

Set: X-linked Alport syndrome-diffuse leiomyomatosis ORPHA:1018
